microRNA set: fever generation (GO:0001660)
Species: Rattus norvegicus
Database: miEAA, GO Annotations indirect mature

microRNAs (1):
- rno-miR-203a-3p
